LINC00487 (Homo sapiens): relations recorded in MSigDB transcription factor motif sets

LINC00487 has its expression controlled by ESR1; ESRRA; REPIN1.